Set: cytosolic part
Species: Homo sapiens
Database: Harmonizome dataset COMPARTMENTS Text-mining Protein Localization Evidence Scores
Description: Any constituent part of cytosol, that part of the cytoplasm that does not contain membranous or particulate subcellular components. (Gene Ontology, GO_0044445)
Set type: cellular component
Association: protein-cellular component associations from automated text-mining of biomedical literature
Measurement: association by text-mining

Genes (1289):
TSC2, ALB, INS, EPO, HBB, HBA2, HBA1, FTL, FTH1, SCN2A, HBD, HP, MTOR, HPR, TF, TSC1, APAF1, CRP, MB, HBG2, IKBKB, CYGB, HBE1, RHEB, G6PD,
GOT1, GOT2, ALPG, ALPL, ALPP, DLL1, CASP9, TFRC, FKBP4, IKBKG, SOD2, ACE, F2, DPP4, AKT1, RPS6KB1, GGT1, NFKBIA, SNORA29, GPX5, CAT, GPX4, GPX1, CD4, NGB,
RPS6, F3, EIF4EBP1, HAMP, PIK3CA, ALLC, B2M, EPOR, PSMA2, GCG, PIK3CD, EIF5, PTH, RPTOR, PTEN, TTR, GUCY2C, PIK3CB, EIF5B, NPR1, EIF4G1, CCT7, SERPINC1, IGF1, PIK3C3,
IL6, EIF4E, ALAD, AHR, CSN1S1, TNF, GSR, DIABLO, EEF2, CASP3, BECN1, HBS1L, REN, NFKBIB, CD163, EIF4B, RHD, CD79A, XIAP, UACA, PKM, CP, TRAF6, RHCE, KLK3,
PIK3R2, KRT84, HSPD1, LEP, BCL10, TBC1D7, PGD, FN3K, MGAM, ARL6IP5, PKLR, EPGN, CCT4, APOB, ABO, PIK3CG, FLCN, IL1B, LTF, GLP1R, DECR1, CASP8, GIP, GGT2P, DDIT4,
CCT5, BCL2L1, RPL13A, JAK2, HFE, GPI, ITPA, CYP1A1, PKD1, RELA, HSPA4, STK11, CST3, TRIM37, OR10A4, HBZ, MALT1, NMD3, KRT83, VWF, PKD1P6, TMEM38A, PIK3C2A, F8, NAAA,
BCHE, TNS1, CTSD, GSTA3, IFNA2, GSTA4, GSTA2, SLC4A1, EEF1A1, GSTA1, ESD, PRRC2A, ACP3, COG2, NPPA, BPGM, CD6, EIF6, GPT2, HSP90AA1, SHB, LAD1, GPT, RPS5, GSTT4,
TNFRSF11A, GSTT1, CSH1, RIPK1, RPL24, CD34, NGDN, EIF2S1, F7, BLVRB, AKR1C2, NDUFAB1, GPANK1, CSH2, BAX, SERPINE1, PLG, LAS1L, CHUK, CRADD, PIK3R1, CASP2, SHBG, RPS2, HBG1,
PPBP, UVRAG, GAPDH, CBLIF, FN3KRP, NFKBIE, SAMD4B, HK1, MARVELD2, CCT3, PGM1, RIOK2, APOA1, GC, RACK1, PLAT, RPS14, BCL11A, REL, IFNL3, CIAO3, RPL7, KLF1, THPO, LYZ,
ALAS2, SORD, NDUFS7, RETN, RICTOR, RPL10A, TNFRSF1A, ARAP2, MPO, ACHE, NF1, TP53, F5, PIK3R4, MRM2, IRS1, GLO1, VEGFD, HBQ1, CSF2, CD19, ICAM1, NCR3, AHSP, DNAH8,
FOXG1, KNG1, RPS7, FBXL20, RPS6KA1, AFP, CSF3, PER1, PGM2, MNX1, TBK1, NDUFS4, RPS12, GOT1L1, CCT6A, RPL10AP3, BIRC3, GAD2, MRPL13, ALAS1, GBA1, CYB5A, ADA, MRPL49, CKMT1B,
RSF1, GSTM1, OR10K2, PFDN5, RPS20, CHIT1, UBE2N, CD36, NDUFB9, IL10, RELB, RPL10, RPS19, TBPL1, RPS15, PNP, AIFM1, CKMT1A, ETF1, PGA3, PGA4, FBXO45, VEGFA, APOL1, NDUFA5,
CCT8, PROS1, PFDN2, OR4F29, CCND1, LUC7L, RPS8, C18ORF21, IGLV3-21, INO80D, OR51B5, APIP, SCARB2, VCAM1, PFKM, LAP3, LHB, OR10T2, TSKU, TRAF5, ATG14, C3, BIRC2, TKT, AKR1B1,
SRC, THBD, EIF2S2, MPIG6B, MMS19, RPL11, APEH, CKMT2, MYCBP2, RHEBL1, GYPA, GYPE, IGLV2-8, FADD, RPAP3, IFNA1, POMC, HPRT1, IL3, FAM91A1, CA2, SERPINA7, BTC, TCN2, TLR4,
NOS3, FLNA, EBNA1BP2, EIF4H, INSR, CASP7, PHPT1, LDHA, TNFSF10, FBP1, RAC2, PABPC1, SELE, MDN1, EIF3CL, GCK, SCARB1, NPPB, SBDS, RAP1GAP, GHRL, EMX1, HTT, RPS23, IGLV3-9,
TNNI3, RNASEH2A, CA1, JUN, NDUFS3, MYD88, LBR, HTRA2, RRAGB, EIF3C, TPT1, SST, TEX10, GRB2, RPL4, OXSM, GH1, TRAF2, RPS18, KLHL27, CTSB, PHB1, LRSAM1, ATG5, ABCE1,
ZNF189, GATA1, SELP, FCGR1BP, CKM, FASN, IGLV2-14, PILRB, ANK1, CABIN1, MTHFR, PGAM5, TXNL4B, MMP9, BYSL, MAP3K7, ATRX, IGFBP1, MDH1, NLRP4, P4HTM, CHAF1B, ZNF185, TPMT, EDN3,
BBS12, ST6GALNAC1, MUL1, EIF3G, RPL14, CTSL, KHDRBS2, LIN37, CDC37, AVP, WDR18, BCL2, NOVA2, LPA, GNRH1, RCL1, RALGAPA2, PPARG, RPL29, RPS15A, RNF31, FECH, PRKN, DHPS, EIF3E,
CKB, ANXA5, MDH2, RPL36AL, LCN2, IGFBP3, NPRL3, MMD, LRBA, LY96, RPL23, ZDHHC23, SEC23B, LPO, NOB1, CDKN1B, RSL24D1, IL2, SCAND1, SPSB1, EPB41, CTRL, KHDRBS3, MEGF6, RPS18P12,
CXCL8, SYNCRIP, TFE3, CCL2, CTSS, WDR3, PPIG, TANK, SNRPD1, ZGLP1, AK2, IL1RN, CD5, LARP4B, ZHX2, FABP9, TGFB1, IKBKE, BBS2, TMEM38B, CPN1, BBX, LRRC59, GLB1, GATA2,
LDHB, OGG1, SERPINF2, LTV1, BMS1, RPL3, IMMT, RPS3, TMPRSS6, SPTB, GET3, HPS3, UBL4A, BAG6, AMBRA1, DTNBP1, PI4K2A, MREG, BLOC1S6, RPL18A, GNAI1, BLOC1S1, BLOC1S3, INSL4, RPS13,
BLOC1S5, SNAPIN, ARHGEF25, HPS1, PSMA4, VCX, VCX2, VCX3B, PSMD9, EIF1AY, BLOC1S4, DEFA1B, VCX3A, DEFA1, EIF1AX, HPS4, PLAC1, PIK3R3, ATG12, MAP4K3, MID1, GCM1, DDX19B, ATG7, NSA2,
TRADD, PLEK, ADAM2, GMPR, MLPH, SPATS2L, BOP1, MKNK1, LTO1, RPS28, SKIC2, RRP36, EEF2KMT, SGK3, RPS21, ERVFRD-1, RPS29, ELF2, RPL15, BUD23, NUBP2, WASH7P, WASH6P, WASHC1, ARHGEF16,
NRBF2, PES1, PEG10, ERV3-1, EIF2AK1, ASCL2, RNF2, ADGRE2, SLC7A10, EIF3B, CDSN, RPS25, NOP14, VPS36, RUBCN, CCNF, PRMT3, GTPBP4, EIF4EBP2, INPP4B, SENP3, SECISBP2, RPL5, SURF2, MLKL,
YKT6, RIOK3, FXR1, EIF3L, EIF3F, EMG1, CIAO1, RPL36A, SLC38A2, RPL35A, FXR2, EIF3H, NDOR1, ATG9A, ISCA1, UBA52, RPS9, TST, CLPX, VMP1, PRAMEF10, RPS10, RAB27A, UTP6, CFLAR,
NXT1, IFNG, RPL39, CEACAM3, CASP10, XPO1, RPL36, RPL12, KRR1, DNAJC3, CSNK1A1, WIPI1, INPP5J, RBM22, CSF1R, WDR12, ESX1, PSMD14, RPL35, TYRP1, ZFYVE26, PELP1, GUCY1B1, ATP7A, ZNF24,
RPL13, SH3GLB1, SATB1, RPL9, ACTB, IGHMBP2, RPL22, DDX47, NOL9, GUCY1A1, FLVCR1, ERAL1, DDX6, LGTN, ULK1, RPL26, SLC25A5, PIK3R6, RPS27, LAMP1, ACTG1, RPS16, RPL27, IRS2, UTP18,
GRSF1, CCDC62, PDCD4, RPL8, RPL7P32, PPP1R1B, CNTLN, PSMD11, EIF5A, RPS27L, CSF1, MYO5A, GET1, RAB21, TSR1, CAMLG, RPL37, DDX17, RPS3A, MKNK2, FASLG, ELF5, AQR, CDV3, EPRS1,
INPP5B, RPL32, NXF1, PAPSS1, DAZAP2, CD86, RPSA, RPL27A, PDGFRB, SSB, DDX56, ZFYVE1, EIF3K, APBA1, VPS16, RILP, PIKFYVE, AIP, CCL19, SNRNP200, LYVE1, ARMC1, HPS5, GAB2, EIF4A3,
CLCN6, CD40, ASCC3, CYP1B1, ATG16L1, EIF4A2, SH2D3A, ESRRA, ANKRD7, EME1, SGK1, EGFR, PTN, HAND2, PI3, CCT6B, RPL6, CCT2, SEC61A1, IL24, MAP1S, KRIT1, DDX24, CALR, MECR,
FTSJ1, BBS7, CCL20, RPP14, ANGPT1, HCK, DHRS2, LRPPRC, TMTC1, UBA2, CYP1A2, RPL19, PDCL, DAPK1, CD80, PFDN1, AQP9, SELENOS, DYNC1LI1, RAB32, SLC27A4, RPL7A, FMR1, EXOSC4, UBASH3B,
EDNRB, RAG2, TAP2, SPMAP2, TRIM25, RIPK3, HSD17B4, SLC2A5, ZPBP2, ZNF76, PTPN11, ACACA, BTK, HSP90AB1, IFIT2, BBS10, ACO2, INPP5D, MRC1, SYK, NRG1, GCDH, FSCN2, PSMB2, TPP2,
INPP5A, SNAI2, DAP, CANX, NUBP1, INPPL1, RPS6KB2, DDX21, SPTBN1, BHMT, RNASET2, CD209, SLC35B2, NPPC, RB1CC1, ASMTL, ARPP21, IRF3, ENY2, MIER1, TNIP1, MAN1B1, GMFB, PTBP1, FBN2,
MNS1, AGO1, PPARGC1B, TNFAIP3, FAU, MARVELD3, ABCB8, HLA-B, RNMT, LOX, KRTAP1-3, ERAP1, CASP6, MAP3K8, PEDS1, TNFSF12, ASPA, BBS9, LTBR, MAP3K3, DERL1, MRPS12, POLR2E, MAP3K1, SIVA1,
ABCB10, VRK2, KRTAP1-1, CCL11, MAP4K1, RBCK1, LDHAL6B, CARD11, EN1, ERC1, EDARADD, AMPD1, IRAK4, ZNF143, LUC7L3, TUT4, BBS5, ELP1, GABRG2, ELOB, RIPK2, ABCB9, ANP32CP, SHARPIN, PPP4R1,
CUL2, SYVN1, PEDS1-UBE2V1, CLDN19, API5, ERAP2, DNAJB1, TRAPPC9, PHF2, TAB2, UCK2, CSK, RAB26, RYR1, GCN1, CNOT1, MYCBP, ME2, TLR3, DOCK7, DPYSL2, BCL2L12, RYR3, GZMB, DOHH,
SYPL2, TRAF1, PAH, AKR1A1, TRAF3, MLST8, MAFG, MIR98, P2RY4, KPNA3, UBE2D3, MTCH1, CASKIN1, ACACB, HNRNPK, CUEDC2, MKKS, ENDOG, ST7, DAB2IP, RRAS, NPR2, CCDC26, GK, EEF2K,
RIGI, GFAP, EIF4E1B, CYP3A4, CLCA4, NAIP, LDHAL6A, PYGB, PYGL, CARD14, FNDC3A, PYGM, TTC8, EFTUD2, ME1, UGGT1, ISYNA1, CLCA2, FYN, MAP3K11, DHX40, ACSL1, SGTA, KGD4, EIF3M,
LDHC, USP14, TOMM40, NMT1, IRAK1, POU3F4, BCL2L11, CLCA1, ADM, BEX3, C20orf144, RRAGA, DEPTOR, PRR5L, ELAVL1, AKT1S1, IPO11, CYSLTR2, TRPC4AP, ACSL5, GUCA2B, SLC25A19, HLA-C, PCSK9, PCDH19,
EGLN3, EEF1A2, ME3, MED13, BBS1, PPAT, ENTPD2, ZBTB17, MTTP, PHLDB1, KPNA1, OLA1, JAM3, BATF, ZNF10, PRPH2, UBE3A, ABCD3, RAB28, CYLD, DDIT4L, RPN1, ZFPM2, TBX22, CAMKK2,
PPP4R3A, NFYA, MRPS22, EGLN2, MINDY3, TFAP4, TRIO, ACLY, PPM1B, UBD, IGBP1, TRAF3IP2, PAIP1, SEL1L, GNA15, MIB2, EFHD2, PSMB10, FAM161B, LGALS4, GNA11, TRAF7, FNIP2, CS, BIRC5,
CASP4, YRDC, FH, EREG, FNIP1, IRF7, NLRC5, SPO11, PTGS2, CHKA, SH3BP4, SLC5A7, HOMER3, MLANA, ALDOC, NPTN, RPL41, RBFOX3, TAX1BP1, FBXW5, GPR162, ARHGAP8, BBS4, OPTN, COX5A,
PCDH10, SNCAIP, DDX5, CCNC, PAIP2, UBR2, PER3, MOV10, GRB10, SLC9A6, MSI1, MAP4, MAP3K13, ATG4C, PHEX, HSP90B1, A1BG, MED12, TNIK, NT5C2, UCP2, NELFB, CD83, TNFAIP8, UGT1A3,
IRAK2, TNFRSF19, AGAP2, USH2A, RNPS1, CCL5, ELOC, SLC16A1, VAV2, MORF4, TET2, IFIT1, FOXO1, SUCLG2, TPI1, ATG10, RTEL1, ISG15, TLR6, UGT1A7, GFM1, PLD1, UGT1A10, UGT1A4, SESN1,
HUWE1, UGT1A5, UGT1A8, RDX, ACO1, AMFR, PCBP2, NLRP3, CEP290, CARD17P, PSMA7, HSPE1, DISC1, FAF1, UGT1A9, PGK1, CYBB, RNASEL, MBOAT4, UBR1, EPHB2, EFS, NPTX1, PNPT1, VAV1,
LMAN1, CDK8, STAT3, PARP1, UBA1, RPL34, KHSRP, MAT1A, ACTC1, HSD3B1, ATIC, MAF, PLCG2, MSL2, HGF, VAV3, BDKRB1, SLC25A1, GRM5, NME1, SERPINA3, DCD, TRAF4, KDELR1, PPIF,
AASDHPPT, CSE1L, PEBP1, TUBB, MMUT, RBX1, NOD1, PADI4, IL13, GHRH, MAP4K4, NLE1, CEACAM1, MMP15, UTP25, PF4, ATXN3, COPS5, ULK2, CR1, MRS2, PNPLA2, SDHA, SIRT7, RABEP1,
TUBA1A, C5AR1, SIRT4, CAPNS1, HNRNPD, MAP4K2, CRY1, FKBP1A, UGT1A1, SIRT5, GRB7, HMBS, CDC6, ACOT13, MAP2, LBP, HERC1, SLC25A20, PIN1, PER2, CYB5R3, DCT, LYN, CTRC, SUMO3,
CTPS1, PPT1, C5, BANF1, HNMT, MVP, ATM, FBXO32, PTOV1, MAPT, VPS13D, ERBB3, ACAP3, ABCA2, ELF3, BTN2A1, NR1I3, HSPA8, OGDH, MAVS, EBAG9, SMUG1, HMGCR, IMMP2L, CRB3,
SUMO2, SERPINA1, GBP1, MAPK9, TAT, CDC16, JPT1, GALK2, SELENBP1, ZNF146, PGC, ETV3, HRK, SULT2A1, GAS6, CDK2, NQO1, SIRT6, RRBP1, EZR, GH2, NCOA3, RPE, HCCS, NF2,
TNFRSF21, MITF, CA10, SP6, TLR1, FOXP2, SPHK1, RGS16, MAPK14, BID, FCF1, RARS1, DDIT3, PON1, SP1, LSG1, LINGO1, PRKD1, LGALS3, PPP1R15A, P2RY1, CCL24, BAG2, MAP1LC3B, FCGRT,
IGLV5-52, POLL, MMP17, CCND2, STPG1, THEM4, FBL, LIN7A, CRKL, CARD9, CARTPT, CD3D, SUMO1, MGP
